Organism: Mus musculus
Source: miEAA, GO Annotations indirect mature

microRNAs (12):
- mmu-miR-200b-3p
- mmu-miR-3059-5p
- mmu-miR-204-5p
- mmu-miR-200c-3p
- mmu-miR-343
- mmu-miR-369-3p
- mmu-miR-1930-5p
- mmu-miR-201-5p
- mmu-miR-429-3p
- mmu-miR-1952
- mmu-miR-211-5p
- mmu-miR-200a-3p

microRNA set: beta-galactoside (CMP) alpha-2,3-sialyltransferase activity (GO:0003836)
